Organism: Homo sapiens
Source: ChEA3 tissue library, other lower GI
Content: genes co-expressed with the factor in samples of this tissue

Co-expressed genes (300):
HEATR1, USP25, KDM6A, URI1, CDC73, WWC2, AHCTF1, ZFX, ZFP28, IPO11, CAMSAP2, RASSF8, ZNF780B, UBA2, MALT1, SENP1, KLHL11, ITCH, CLOCK, CANX, USP37, REST, HSPA13, DNM3, HBS1L,
KRAS, CSE1L, CSRNP3, NAA25, RC3H1, ERCC6, WDR36, ZNF146, LATS1, TOPBP1, TMED8, RPRD1A, KTN1, TRMT5, OTUD4, KPNA4, TMEM184C, USP48, RNGTT, LSM14A, MED13, PIK3C2A, SAMD12, ASF1A, ERBB4,
CHML, EIF4G2, ADAM10, ZBTB11, ARHGAP29, FRS2, CPSF2, RANBP2, PPAT, LTN1, OSBPL11, CRLS1, PLEKHA8, DIS3, USP45, PTPN13, LLNLR-285B5.1, NHLRC2, EPC2, TENT2, PRKCI, TRIP11, PRMT3, CCNT1, MSL2,
GUF1, UBA6, FBXO30, MRTFB, NRAS, ZNF607, CCNC, QSER1, ZNF181, ZNF571, ZNF41, LNPEP, GTF3C3, TASOR, FER, ZNF585B, AQR, ZNF780A, MCM8, BRAF, AFF4, MSH2, NIN, TRIM37, RFX7,
RLIM, USO1, G3BP1, ZNF260, CHM, UBR3, KLHDC10, CDC23, RC3H2, ICE2, RPL36AP15, RP11-241F15.3, MTCYBP14, HAUS6, XPO4, UTP25, ZNF17, FANCM, DCLRE1A, FAM117B, KLHL15, OPA1, RASA1, RALGAPB, PIK3C3,
RBM27, DARS2, TRIM23, MFAP3, C2CD5, CAPN7, ATF2, GMPS, RNF138, MAP3K7, ZBTB24, SMAD4, APLF, WAPL, UBXN2B, NCKAP1, ZMYM4, ICE1, MANEA, TRAPPC11, NMD3, GPD2, ZNF81, ZNF148, RMP64,
C5orf22, MFN1, MAP3K2, RBL1, MRPS30, ATR, PIAS2, RLF, PRKD3, PTPN4, SOS1, SKIC3, YES1, TRIM33, VMA21, STON2, TMEM33, SMARCAD1, RELCH, ZNF420, PIGN, ATXN7, RRAGB, LARP4, NCBP1,
WDR44, YTHDC2, SLC30A6, RAB3GAP2, STAG1, WDHD1, VPS54, MARCHF7, POLR2B, DYRK1A, KLHL7, UBE4A, ZXDB, XPR1, MTRR, TOGARAM1, AP1G1, RP5-864K19.6, STRN, TRMT11, ABCE1, INTS2, AKAP11, SNX13, GPBP1,
MINDY3, SCYL2, FHIP2A, ZBTB41, PAPOLA, HACE1, SMC6, MON2, HECTD1, SOCS4, ZNF207, SMARCA5, ZNF184, IPO8, NDC1, G2E3, PUS7, GNPTAB, LIN54, EXOC8, PDS5A, RP11-111K18.1, ZBTB33, MTX3, SP4,
LIN9, BRWD3, TPP2, ZMYM1, MKLN1, RPL12P29, BCAT1, GULP1, CUL3, CUL2, SCFD1, TRAPPC8, RB1CC1, CCDC6, WDR26, FASTKD2, NUP54, SEC24B, ATG5, PTBP3, TLK1, FXR1, EPRS1, NEDD1, EPS15,
SP3, DPRXP1, SIRT1, ZBTB44, ZNF134, POLR1B, ZZZ3, PIK3CA, TADA1, CACNA2D1, PSME4, STAG2, KANSL1L, MAP4K3, WDR75, MIB1, ZFR, TSEN15, ZFP62, SMCHD1, DCUN1D1, NIPBL, PHC3, ANGEL2, BMPR2,
ANAPC1, PLRG1, MCM9, BBS9, ALG10B, RAPGEF6, NCOA3, CHD1, PELI1, RPS6KC1, CNOT6, CTD-2010I16.1, MAK16, IDE, EIF2AK2, SLC39A10, WDR7, BTRC, MEX3C, TMEM106B, ATP7A, SLC35A5, DNAJC21, ADNP, IMPACT

Transcription factor: ZNF507 (zinc finger protein 507)
